# STK25 (serine/threonine kinase 25)

Organism: Homo sapiens
Source: KEA3, PhosD.All library
Content: substrates predicted by PhosD

Predicted substrates (69):
ABL1, AFAP1, AKT3, ANKRD40, ATM, AURKA, CDK2, CDKN2A, CHEK2, CHUK, CSNK2A1, CTTNBP2, CYTH1, DAB2, DGKI, DGKZ, EGFR, EPHA4, EZR, FYN, GRK2, GSK3A, HLCS, IBTK, IGF1R,
IKBKB, INSR, IRAK1, IRS1, JAK2, LCK, LRRK2, LYN, MAPK1, MAPK3, MKNK2, MTOR, MTPN, NUMB, PDPK1, PIK3CA, PIK3CB, PLCB1, PLD2, PRKCB, PRKCD, PRKCH, PRKCI, PRKCQ, PRKCZ,
PRKDC, PTK2B, PTPN13, PTPN14, RAF1, RANBP1, RASGRP1, RASGRP3, SHC1, SRC, STK16, STK24, STK25, STK26, STK38, TAOK1, TIAM1, VHL, ZDHHC17
